# FAD binding

Organism: Xenopus laevis
Source: Gene Ontology annotations
Aspect: molecular function
Evidence codes: IEA electronic annotation

Binding to the oxidized form, FAD, of flavin-adenine dinucleotide, the coenzyme or the prosthetic group of various flavoprotein oxidoreductase enzymes.

Genes annotated directly: enables, IEA (19):
- acox1.S (acyl-CoA oxidase 1, palmitoyl S homeolog)
- ddo.L (D-aspartate oxidase L homeolog)
- aox3.L (aldehyde oxidase 3 L homeolog)
- acoxl.L (acyl-CoA oxidase like L homeolog)
- ldhd.L (lactate dehydrogenase D L homeolog)
- dhcr24.L (24-dehydrocholesterol reductase L homeolog)
- mical2.S (microtubule associated monooxygenase, calponin and LIM domain containing 2 S homeolog)
- aox1.S (aldehyde oxidase 1 S homeolog)
- acox1.L (acyl-CoA oxidase 1, palmitoyl L homeolog)
- dhcr24.S (24-dehydrocholesterol reductase S homeolog)
- d2hgdh.S (D-2-hydroxyglutarate dehydrogenase S homeolog)
- acox2.L (acyl-CoA oxidase 2, branched chain L homeolog)
- coq6.S (coenzyme Q6 monooxygenase S homeolog)
- ero1a.L (endoplasmic reticulum oxidoreductase alpha L homeolog)
- acox3.L (acyl-CoA oxidase 3, pristanoyl L homeolog)
- agps.L (alkylglycerone phosphate synthase L homeolog)
- dao.L (D-amino-acid oxidase L homeolog)
- mical2.L (microtubule associated monooxygenase, calponin and LIM domain containing 2 L homeolog)
- coq6.L (coenzyme Q6 monooxygenase L homeolog)

Identifier: GO:0071949
Synonyms: oxidized flavin adenine dinucleotide binding; oxidized flavine-adenine dinucleotide binding
Parent terms: is a flavin adenine dinucleotide binding
